NFYA (nuclear transcription factor Y subunit alpha)
Homo sapiens, ChEA3 tissue library, retina

Content: genes co-expressed with the factor in samples of this tissue

Co-expressed genes (300):
FBXO11 PUM2 ZSCAN9 SRSF10 HNRNPU SRSF3 PRP4K H3-3A ZNF318 PGBD1 EZH2 PBRM1 HNRNPK ZC3H11A TET3 NSD3 UHRF2 RBM8A SPIN1 TIA1 SFPQ SUPT20H ZBTB26 DHX9 HMGB1
ZNF184 HNRNPR TTC14 TRA2A CNOT6 SRSF11 SPAST SIRT1 CEP170 AHSA2P TARDBP DDX39B PDE7A PTMA NAA16 PRPF39 HDAC2 USP49 SESTD1 MEX3A HNRNPH1 ZNF300 HNRNPDL DCTN4 MTF2
PNISR CCDC14 PAXBP1 HNRNPA0 ZSCAN12 EIF4G2 HNRNPA3 ZBTB39 UBXN7 ZRANB2 FNBP1L LRRCC1 LMNB1 TAF11 ZNF84 LDAH PCDHB15 DMTF1 TMEM218 FUBP1 CGGBP1 UBTD2 FAM13B FAM76B SF3B1
PCGF3 SH3YL1 TIAL1 TCAF1 GOLGA6L9 ARGLU1 RBPJ KLHL23 TRIM24 ING3 KCTD3 RSRC2 SREK1 SLC25A36 DACH1 CCDC34 AADAT CCNJ CCAR1 MAP3K7 ANAPC4 WDR48 TCERG1 ARHGAP19 SNAPC3
SRSF7 CCNT2 SMARCAD1 FANCL ZNF117 IPO9 RBM17 THUMPD2 PRPF38B YPEL1 VASH2 ZNF251 FNBP4 APAF1 DHX15 RAD21 TFDP2 MSH6 RBMX TRMT13 CCP110 ZNF664 TCF12 TIPRL RCOR3
MARCHF6 NUCKS1 LBR PPWD1 ZNF322 CRACD U2SURP WDR19 NKTR E2F6 SNRPGP10 SMARCA5 RP11-488L18.4 ADGRA3 CLK1 DNAJC8P1 NREP MARCKS RBBP4 MED23 ANKRD49 HNRNPA2B1 HP1BP3 CCT6A3P TDG
RBM25 HECTD2 NSUN6 RFXAP CCT6A2P NPR2 NEK3 MASP2 C2CD5 EMSY WDR26 ZNF738 ZSCAN23 KIAA0408 ANKRD10 PBX2 ZNF22 HNRNPA1L2 SETD5 CREB1 CDC7 TMEM260 IFT80 MTERF2 ZSCAN16
SENP7 CBX1 RBM6 TSTD2 HNRNPD NDUFAF7 MYEF2 TRIM71 CCDC112 EIF3EP1 CELF1 DYNC1I2 PGAP1 EIF4A2 HNRNPA1 SUPT7L KIAA1586 STMN1 TRIM45 LDLRAD3 PURG SP3 MBTD1 SOX4 CPAP
EXOSC8 BCLAF1 NR2C1 INSM1 CREBZF LUC7L3 NHLRC3 ANKRD50 MAML1 MAP4K4 GTF2IP1 ERV3-1 CAVIN4 VANGL2 RBM5 RNF214 EPC2 DHX36 HNRNPH3 YAE1 CIBAR1 UBE2Q2P2 ZFP62 SOX11 TPR
XPO1 POGZ KHDRBS1 FAM117B ZFC3H1 NBPF12 SRSF5 CLK2 TMTC4 ZC2HC1A KIDINS220 WDCP CCDC88A POLB TMPO NVL DCP1A PHF20L1 WDR82 ARL5B ZNF140 CHD4 MAPK8 DHX57 ZNF833P
NES SMARCE1 SEMA6C RGS17 CDCA7 RNPC3 UBXN2B CCDC82 SRSF6 ZSCAN26 KCNT2 SEPHS1 RP4-635E18.9 OGA MLLT10 PHC1 HNRNPLL KIF15 EED UBR5 C9orf72 DNMT3A GTF3C4 ZBTB5 RAF1
BICD1 AGAP6 ACIN1 PIGF WASF1 WDR27 ACBD6 MATR3 INSM2 ZBTB12 NASP MAT2A VXN KLRA1P BUD13 SLC4A8 CBX3 CEP57 ZNF655 CXXC4 ZNF711 ZNF202 MSL2 COG3 THOC1
